# MDA-MB-453 cell

Organism: Homo sapiens
Source: Harmonizome dataset ProteomicsDB Cell Type and Tissue Protein Expression Profiles
Set type: cell type or tissue
Association: protein-cell type or tissue associations by differential expression of protein across tissues and cell types
Measurement: protein expression by mass spectrometry

Human breast carcinoma cell line; established from an effusion of a 48-year-old woman with breast carcinoma in 1976. (BRENDA Tissue and Enzyme Source Ontology, BTO_0001908)

High expression (176):
COPS5, MAP2K1, MMGT1, SDF2L1, ATP5MF, RAB1B, MRPL50, ADISSP, PCBP2, NAXE, MRPS16, ATP6V1F, EXOC8, PREB, PHB1, SLC25A5, SLC35B2, MIF, PPP2R5A, TUBB, PTGES3, MPDU1, ALDH4A1, LMF2, SGPL1,
G6PD, COPS2, VPS4A, ATG5, HMGCS1, CDK5, KATNAL2, NME3, HSD17B10, PDXK, ERMP1, OLA1, ARL6IP1, ATP6V0D1, CHID1, JPT2, VKORC1, RNPEP, GRB2, PSMG3, TOLLIP, MTX2, PSMA2, GNPNAT1, PGP,
GAK, TIMM17B, TMED2, ERP29, UBXN4, PSMG2, PPP1CA, APRT, MAPK14, PSMB3, GAPVD1, GOSR2, RPLP1, PHB2, COMT, SAMM50, ALDH6A1, MVK, EDC4, SORD, CSE1L, IMMT, SCYL1, UQCRC2, TOMM22,
RALB, MAP2K2, PABPC1, IDI1, PRPSAP1, AP1B1, FAM50A, ISOC1, DTYMK, RAB6A, COPS6, LAMTOR5, KRT1, GMPPB, PTK2, SEL1L, DHRS7, CORO1B, THEM6, PPIB, MAPK15, PTRH2, SLC25A10, HNRNPL, MRPL19,
PTDSS1, GPI, DHCR7, CPNE3, VDAC1, ATP5PD, MRPL13, RAB5B, CSNK2B, GSK3B, EIF3E, GGCT, ADI1, SCFD1, MRPL46, CETN2, LMAN2, PRKDC, NHERF1, ARMC1, COG5, EEF1B2, MRPL17, PSMC3, CDC23,
C2CD5, SNX2, BLVRB, PCK2, BCKDHB, LACTB2, PYCR3, TUBB4A, EIF2AK2, ANKRD28, MAPK1, ACSL1, PIGT, PSMD1, OSTC, RIPK1, CSK, TALDO1, LYPLA1, GSK3A, SCYL2, PSMB2, STAMBP, COMMD8, TXN2,
TOR1AIP2, LSM7, DYNLRB1, SLC3A2, RPN2, ENOPH1, XRCC6, PSPC1, COPS4, GORASP2, CDK2, GLRX3, MCCC2, HSPA8, STX5, SRSF6, HEATR5B, VAC14, NFS1, CHCHD3, GFUS, SLC1A5, NCSTN, SCAMP4, PLXNB2,
HERC4

Low expression (92):
COX20, MGST3, DNAJB6, C9orf78, PEA15, PDCD10, MACF1, ANXA1, NELFE, RCN2, ARPP19, DR1, WTAP, NCK1, MTMR6, ATAD1, AGPS, CLTA, CNOT11, UROD, ZCCHC8, RRAS2, POLE3, NIPBL, RIF1,
PDLIM1, SRSF10, POLR1B, AP2A2, ATXN2, ARFGEF1, NDUFA12, BABAM1, XPO4, RFC1, WNK1, KPNA1, PNO1, WDR33, ADPRS, HNRNPK, DDX19A, CDC50A, RETREG3, UBE2G1, MDN1, C1QBP, EBNA1BP2, DENR, LDHB,
ACAA2, NDUFB5, ADD1, ARPC1B, GADD45GIP1, EDF1, EIF5A, POLR2E, CLASP2, TAOK3, GCC2, STIM1, PITPNA, PHF6, SPTBN1, CTBP1, SMARCA4, RPL13, PTRHD1, SMNDC1, MAP2K4, TPM4, PRPF38B, RPRD1B, ALDOC,
GNL3, DNAJC11, ARL6IP5, SCAF4, PSME3IP1, STAG2, EPN1, FSCN1, RBM26, GNAI2, BAG2, POLR2C, SAP30BP, EIF4B, ARHGAP18, RBM8A, NUCLEOLIN
